Structure: hindlimb skin
Species: Mus musculus
Database: Alliance of Genome Resources curated wild-type expression
Identifier: EMAPA:32620
Parent terms: part of hindlimb; part of limb skin
Child terms with annotated genes: foot skin (54); hindlimb dermis (9); hindlimb epidermis (12); leg skin (2)
Aspect: anatomical structure

Genes expressed here (9):
- Col12a1 (collagen, type XII, alpha 1): (TS25, immunohistochemistry) PMID:8334298
- Hoxc11 (homeobox C11): (TS23, RNA in situ) PMID:9510030
- Ngf (nerve growth factor): (TS23, RNA in situ) PMID:8764654
- Rara (retinoic acid receptor, alpha): (TS22, RNA in situ) PMID:2556642
- Serpina5 (serine (or cysteine) peptidase inhibitor, clade A, member 5): (TS22, RNA in situ) PMID:20229239
- Tead2 (TEA domain family member 2): (TS23, RNA in situ) PMID:9502435
- Tead3 (TEA domain family member 3): (TS23, RNA in situ) PMID:9502435
- Tubb3 (tubulin, beta 3 class III): (TS28, immunohistochemistry) PMID:32414840
- Uchl1 (ubiquitin carboxy-terminal hydrolase L1): (TS28, immunohistochemistry) PMID:30208315

Further genes annotated to more specific terms (58):
Prr5l, Bmp7, Calca, Gdf10, Tpm1, Krt8, Adamts15, Sall1, Runx2, Loricrin, Gfra1, Crabp1, Prrx2, Tbx3, Akr1a1, Timp2, Pde8b, C130021I20Rik, Gas1, Bmp5, Bambi, Tcf7l1, Hoxc13, Fzd6, Atp6v1b1,
En1, Prmt1, Pqbp1, Hoxa13, Ext1, Krt10, Axin2, Stx18, Zfhx4, Notch1, Krt14, Stc1, Irs2, Col1a1, Cdh2, Krt5, Msx1, Gfra2, Asprv1, Hoxc10, Msx2, Ecm1, Lmx1b, Atp1a1, Fgf10,
Ppp1r1a, Lgr6, Dlx5, Shc4, Sbsn, S100b, Tac1, Hspg2
